Kinase: CAMK1 (calcium/calmodulin dependent protein kinase I)
Species: Homo sapiens
Database: KEA3, PTMsigDB library
Content: substrates from PTMsigDB

Substrates (9):
EIF4G3, HDAC9, MYL9, CAMK2A, RPS19, HDAC5, LIPE, GCM1, CDKN1B
